Relations of Homo sapiens FGF9 in MSigDB transcription factor motif sets, through Pathway Commons

FGF9 has its expression controlled by AHR; AR; CEBPB; CREB1; CUX1; E2F1; E4F1; ESR1; ESRRA; FOXA1; FOXC1; FOXD1; FOXD3; FOXF2; FOXJ2; FOXL1; FOXO1; FOXO3; FOXO4; FOXQ1; GTF3A; HNF1A; HSF1; IRF1; IRF8.
FGF9 has its expression controlled by JUN; LEF1; MAFG; MAZ; MYOD1; NFE2; NFE2L1; NFE2L2; NR2F2; NR3C1; NR6A1; PAX2; POU1F1; PPARA; RFX1; RORA; SF1; SOX5; SOX9; SRY; STAT1; STAT2; TAL1; TCF3; TCF4.
FGF9 has its expression controlled by TEF; TFCP2; TP53; VDR; ZBTB18; ZEB1.